Glial cell, Nerve
Mus musculus, CellMarker 2.0

Cell Ontology: CL:0000125
Papers: Profiling sensory neuron microenvironment after peripheral and central axon injury reveals key pathways for neural repair. eLife 2021 (PMID 34586065)
Tissue: Nerve
Condition: normal

Marker genes (3):
- Cadh19: experiment (PMID 34586065)
- Fabp7 (fatty acid binding protein 7, brain): experiment (PMID 34586065)
- Plp1 (proteolipid protein (myelin) 1): experiment (PMID 34586065)
